Relations of Homo sapiens ATF4 in MSigDB transcription factor motif sets, through Pathway Commons

ATF4 controls expression of ABCA2; ABCD1; ABHD11; ADAP1; ADGRG1; ADISSP; AHI1; AHR; AKIRIN1; ALDOA; ALKBH5; AMMECR1L; ANKS1A; AP2M1; ARG2; ATF1; ATG5 [PMID 37976928]; BAHD1; BAZ2A; BMF; BRAF; BSN; BUD31; C11orf87; CAPN12.
ATF4 controls expression of CAPN6; CBX3; CDC14B; CDC5L; CDH23; CDK5R1; CENPE; CHAC1 [PMID 25931127]; CHD2; CIRBP; CLC; CLSTN3; CMSS1; CNBP; COQ8B; CPT1B; CTC1; CTCF; CXCL16; CYP24A1; DAAM2; DCTN1; DDX3X; DDX51; DERL1.
ATF4 controls expression of DHX36; DUSP1; ECM1; EIF4G1; ELOVL5; EML3; ENO1; EPHA2; F2RL2; FAM131A; FAM167A; FGF14; FLNC; FOS; FOSB; FOXD3; FYTTD1; GABRA1; GEM; GGN; GJD2; GNAS; GNL1; GPM6B; GRM3.
ATF4 controls expression of GSK3B; GTF2A1; HCST; HHEX; HNRNPA2B1; HNRNPAB; HOXC10; HP1BP3; HS3ST2; ICA1; ID1; IKBKB; IRF2BPL; IRX6; ITM2B; ITPKC; JAG1; JOSD1; JPT1; KAT5; KCNJ2; KCNN2; KDM3A; KIF9; KLF13.
ATF4 controls expression of KLHL18; KRT36; KTN1; LAMC2; LEPROTL1; LINC02908; LMO4; LMTK2; LPP; LTBP1; MACO1; MAF; MAOA; MAP1LC3A; MAP3K13; MARCHF6; MBNL2; MIR9-1HG; MPP2; MRGPRF; MRPS18B; MRRF; MSX2; MTF1; MYBPH.
ATF4 controls expression of MYRF; NDRG2; NDUFA10; NF1; NFKBID; NKX2-1; NOC4L; NOL4; NPTX1; NR2E1; NRIP3; NRXN2; NUP42; NUP98; OGDH; PABPC1; PAFAH1B1; PAH; PAK1; PAK3; PAK6; PAX3; PCDH9; PDAP1; PDE4D.
ATF4 controls expression of PDP1; PENK; PEX12; PHACTR3; PHF8; PITX2; PKIA; PLEKHH3; PLSCR3; PNMA3; PNMA6A; PNPLA3; PNRC1; POLR3E; PPP1R10; PPP1R15A; PPP2R5B; PRICKLE1; PRR3; PRR7; PRRC2C; PSD; PSMD12; PSMD4; PSMD7.
ATF4 controls expression of PSME4; PTGES3; PTPRU; RAB25; RAB7A; RAI1; RASGEF1A; RBBP8; RBM18; RBP5; RELB; RFX5; RIPOR1; RNF44; ROM1; RPS6KA4; S1PR2; SCAMP5; SDHB; SELENOM; SGK1; SIDT2; SIK1; SIK2; SKIDA1.
ATF4 controls expression of SLC18A2; SLC35F5; SLC38A2 [PMID 22215663]; SLC49A4; SMAD1; SMARCA1; SMARCAD1; SMARCB1; SNRNP40; SORBS1; SREBF2; SRSF1; ST8SIA5; STIM1; SULT4A1; SV2B; SYNGR3; SYT2; TAB2; TAF11; TAFA1; TBC1D32; TDG; TEX14; THADA.
ATF4 controls expression of TIPRL; TLNRD1; TMEM39A; TMEM86A; TNXB; TPM4; TRIB1; TRIM39; TSC22D2; TSC22D3; TUG1; UBE2H; UBQLN2; USP14; USP2; USP48; VPS37B; XIRP1; XPO1; XPOT; YJU2B; ZBTB12; ZBTB20; ZFAND5; ZFYVE27.
ATF4 controls expression of ZHX2; ZMYND15; ZNF423; ZNF687; ZNF711; ZZEF1.
ATF4 has its expression controlled by ARNT; BACH2; HNF4A; JUN; LEF1; MAX; MYC [PMID 30266318]; NF1; SREBF1; SRF; STAT5A; TEAD1; YY1.